Disease: autosomal dominant intellectual developmental disorder 54
Species: Xenopus laevis
Database: Alliance of Genome Resources disease annotations
Description: An autosomal dominant intellectual developmental disorder that has material basis in heterozygous mutation in the CAMK2B gene on chromosome 7p13.
Identifier: DOID:0080230
Synonyms: autosomal dominant mental retardation 54; CAMK2B-RELATED CONDITION; INTELLECTUAL DISABILITY, AUTOSOMAL DOMINANT 54; MRD54
Parent terms: is a autosomal dominant intellectual developmental disorder
Evidence codes: IEA electronic annotation

Associated genes (2):
- camk2b.L (calcium/calmodulin dependent protein kinase (CaM kinase) II beta L homeolog): implicated via orthology, IEA based on CAMK2B (Hsa)
- camk2b.S: implicated via orthology, IEA based on CAMK2B (Hsa)
